Organism: Canis lupus familiaris
Source: Gene Ontology annotations
Aspect: biological process
Evidence codes: IBA biological aspect of ancestor; IEA electronic annotation

Genes annotated directly (2):
- TERF1 (telomeric repeat binding factor 1): involved in, IBA; IEA
- TERF2 (telomeric repeat binding factor 2): involved in, IBA; IEA

GO term: negative regulation of telomeric D-loop disassembly
Any process that stops, prevents or reduces the frequency, rate or extent of telomeric D-loop disassembly.
Identifier: GO:1905839
Synonyms: down regulation of telomeric D-loop disassembly; down-regulation of telomeric D-loop disassembly; downregulation of telomeric D-loop disassembly
Parent terms: is a negative regulation of telomeric loop disassembly; is a regulation of telomeric D-loop disassembly
Regulates: negatively regulates telomeric D-loop disassembly
